Compound: 2,7-Bis[3-(propylamino)propionamido]anthraquinone
Species: Homo sapiens
Database: DSigDB
Evidence: ChEMBL activity

Targets (1):
- TERT (telomerase reverse transcriptase)
